# SM1L.ppa

Organism: Caenorhabditis elegans
Source: Alliance of Genome Resources curated wild-type expression

post-embryonic cell of pedigree SM1L.ppa

Genes expressed here (1):
- dig-1 (Mesocentin): (Nematoda Life Stage, in situ reporter) PMID:16887823

Identifier: WBbt:0007296
Parent terms: is a post-embryonic cell
